FOXO6 (forkhead box O6)
Homo sapiens, ChEA3 tissue library, cervix

Content: genes co-expressed with the factor in samples of this tissue

Co-expressed genes (300):
NKX2-1, RTN4R, LRFN1, MRPL41, SOX18, LRRC26, NICOL1, RP11-80H5.5, EFNA2, TMEM160, ALKBH7, CTXN1, ATP6V0C, SNCG, NKX2-8, HPD, EMC6, DLX3, RP11-342M3.2, CHCHD10, MLF2, SDF2L1, GJD3, PRR7, CTU1,
AL034550.1, CBFA2T3, PRRX2, INPP5J, TLX3, LAGE3, RPL36, RTN4RL1, CH507-9B2.2, MRPS34, NRGN, S1PR5, CALY, RPRM, PLPPR2, NME4, DNMT3L, SELENOO, CLPP, MMP15, REEP6, CCNO, BARX1, WNT6, WBP2,
GADD45GIP1, DRD4, MIF, SGCA, DPM3, CTD-2410N18.5, RNASEK, HSPB7, GAMT, FAM171A2, CPLX1, NHERF1, HOXD4, MRPL23, CYCSP6, MRPL34, LMAN2, HRCT1, RP11-352E6.2, IRX3, PAFAH1B3, NR2F6, BPIFB4, MPV17L2, RTN4RL2,
GRINA, SOX12, RP5-1061H20.3, GFY, ECH1, USP2, TRIM6-TRIM34, GATA5, CACNG3, AC003006.7, ETV2, IDH3G, CBX4, PDXP, NDUFB10, TSR3, PVRIG2P, SLC25A22, MRPL4, CDKN2A, CYB5R3, POLRMTP1, FZD2, ADAMTSL5, PNKD,
CXXC1, ROGDI, HEY2, NRARP, ORAI1, GPX4, RHOV, KLF18, PIK3R2, CLPTM1, FAM78A, SLC7A5, AC009299.5, CCDC107, EXOSC4, CCDC116, MCAT, KREMEN2, FAM174C, NHLH1, ITPKA, EGLN1P1, CBX8, CAMK2N2, BORCS6,
SLC25A1, AKT1S1, OAF, LY6E, MNX1, IQSEC2, RP1-169K13.3, IGSF8, ZNF296, ATN1, OTX1, GSK3A, CTB-162E12.1, NXPH4, CITED4, HCN2, VKORC1, ISL2, CTC-554D6.1, RP11-425L10.1, ABCC11, SYNGR3, SYT7, SRIP3, AC006011.4,
CKB, RANBP3, RNF126, C19orf53, MIR1199, CXXC5, RTN2, AC009336.19, PEMT, POLR2L, TLE5, RP5-862P8.3, SPDYC, GET3, CEBPA, SAC3D1, AC009065.1, AC112497.1, RP1-179P9.3, CTD-2134P3.2, URGCP-MRPS24, SIGMAR1, CDR2L, C6orf136, ENTPD2,
ENTREP3, RPLP2P1, SERPINH1, GIPC3, RP11-159J3.1, MRPL12, FAM234A, ZNF628, CTD-2008P7.6, PFDN6, YIF1B, UBE2M, LYPD3, RARG, PLIN4, MON1A, RP11-313M3.1, POLDIP3, CLDND2, MTND1P15, NAA38, INO80B, TUFM, SDF4, CSAG4,
RBMXL2, FGFRL1, FOXL2, PTMS, SYCE3, TESK1, BSG, FBXL15, CTAG2, GIP, AMH, RHBDD2, SLC39A3, MRPS12, RP11-174O3.1, SP8, C19orf81, ERF, MYL11, ELANE, CCDC51, MEIOSIN, GSTA3, RBPMS2, ATP5F1D,
PEX14, COX5B, MKRN4P, CLIC3, CD70, ADAT3, SHANK3, LTBR, PALM, DDX54, INO80E, STRN4, AMHR2, PHLDA2, CSNK1G2, DNMT3B, HECTD3, CSAG1, AC129492.1, CCDC169-SOHLH2, G6PD, CTD-2616J11.11, FLYWCH2, RP11-831H9.11, ZGLP1,
TLE2, BPIFA2, HOXC13, PDF, ZNF579, RWDD4P2, AC009133.22, METTL26, SCAND1, ARHGDIA, RAB5C, ENDOG, CCDC85B, NDUFAF3, CCER2, NDUFA3, SNTA1, NRTN, EVI5L, RPS16P9, DEAF1, DCXR, PIN1, CTD-3148I10.9, TMUB1,
ALG3, PGP, RTL8A, TEAD4, CCDC124, PAGE1, SPATC1L, TUBB8P5, GDPD3, ANO8, TRIR, PFN1, MAMLD1, RP11-251G23.2, DLX2, ADM5, ZIC2, GPER1, RPL18AP15, RTL8C, NIPSNAP1, CRELD2, ISM1, RPLP2, PPP5C
